negative regulation of miRNA catabolic process
Xenopus laevis, Gene Ontology annotations

Any process that stops, prevents or reduces the frequency, rate or extent of miRNA catabolic process.

Identifier: GO:2000626
Synonyms: negative regulation of microRNA catabolic process
Parent terms: is a negative regulation of RNA catabolic process; is a regulation of miRNA catabolic process; is a negative regulation of miRNA metabolic process
Regulates: negatively regulates miRNA catabolic process
Aspect: biological process
Evidence codes: ISS sequence or structural similarity

Genes annotated directly (1):
- tent2.S (terminal nucleotidyltransferase 2 S homeolog): acts upstream of or within, ISS
